Transcription factor: PA2G4 (proliferation-associated 2G4)
Species: Homo sapiens
Database: ChEA3, GTEx co-expression library
Content: the 300 genes whose expression follows the factor's most closely across GTEx samples

Co-expressed genes (300):
SERBP1, EIF5A, DKC1, GAR1, RRM1, NDC1, PSME3, CCT6A, NAT10, HNRNPAB, CDCA4, SNRPB, SF3B3, PPAN, WDR43, ALYREF, PES1, NOC2L, NOP14, NAA15, NPM3, GNL2, PINX1, GLRX3, MCM4,
ZW10, FBL, WDR4, UCK2, SNRPD1, POLE2, TTF2, EIF3I, SSRP1, EIF2S1, TP53, PUM3, NUP37, NIP7, SNRPF, EIF3B, TOMM22, EFTUD2, PALB2, G3BP1, CCT5, EMG1, NOP16, NSUN2, NHP2,
NOL10, NOL11, TSR1, RAN, WDR3, NIFK, BMS1, PDCD11, GART, GRWD1, C1QBP, UTP15, XRCC5, TUBA1C, CHAF1A, ETF1, PCNA, CCT8, GPN1, PAICS, RRP1, ABCE1, PUS7, GNL3, WDHD1,
RARS1, SSBP1, RIOK1, CKS1B, HNRNPF, LTV1, GTPBP4, KARS1, POLE3, PSMB2, CDK7, HMGA1, PPIH, DCUN1D5, YRDC, NUP205, TMA16, RRP9, EZH2, APEX2, PHF5A, LDHA, KIF11, RFC2, RPL22L1,
ILF2, TTC27, PRPF4, RNASEH2A, HDGF, MCM10, DCAF13, MRTO4, SRP72, CDK1, MARS2, SNRPE, DCTN5, UTP14A, RCC2, MASTL, SLC35F2, NUCLEOLIN, KIF18B, KIFC1, POLQ, TGS1, UBE2C, CENPA, DDX21,
SNRPA1, MRPL3, DHX37, EIF3M, MCM3, NUSAP1, IPPK, MCM2, CCNF, POLA1, CDCA7, RMI2, EXO1, BYSL, TCF19, NEIL3, WDR76, RFC3, ZWINT, HEATR1, SMARCC1, ANAPC1, SNRNP40, MKI67, PRMT5,
EIF4H, SAAL1, CCDC137, FEN1, CDT1, RRM2, CSNK2A1, POLR1C, SPC25, SYNCRIP, EIF6, MELK, EIF4A1, XPO5, CCT4, STIL, ACTL6A, GINS2, UMPS, NOP58, SNORA62, ORC1, SET, RPS2, RAD51AP1,
CENPM, ERCC6L, CENPL, NOM1, KIF20B, FARSB, PWP1, FAM111B, WDR46, POLR1B, MCM6, WDR36, UCHL3, ARF6, TICRR, TOPBP1, AMMECR1, YARS2, POP1, CCNB1, EIF3A, UTP4, EIF3D, PRPF40A, METTL2A,
MAD2L1, SMC2, RPLP0, BORA, DLEU1, ZDHHC5, NCAPG, NUFIP1, NR2C2AP, CDC6, ESCO2, LMNB2, RUVBL1, NOC3L, XRCC2, NOLC1, PCLAF, LEO1, INCENP, TPX2, RRP1B, TFDP1, PGAM5, STOML2, SGO1,
EIF2S2, KTN1-AS1, CENPH, SKA1, CHEK1, PSMA2, MAGOH, MTFR2, BTF3, NRAS, AFG2B, TIMM8A, GNAI3, TAF4B, SCFD2, CENPK, BMAL2, CKAP2L, RCC1, PSMA5, HJURP, RFWD3, NCAPD2, PRIM1, PBDC1,
SNRPD3, PRC1, EXOSC5, RPS17, BARD1, CDC23, SKA3, NUP153, NCAPG2, E2F7, EEF1B2, KIF4A, SEH1L, AURKB, ZNF367, PPP1R14B, SPC24, CENPW, YTHDF2, NPM1, ASPM, BIRC5, RAD23B, WAPL, ARHGAP11A,
NOB1, CENPI, EFL1, GTSE1, UTP3, PRKDC, WDR74, CSTF2, METTL8, SNRPG, RTCB, ALG10, CEP55, DLGAP5, MRM2, INTS5, TYMS, ZNF324B, EXOSC2, RFC4, DDX54, CENPF, RACGAP1, AQR, ZNF770
